abnormal regulatory lncRNA 3'-end processing
Schizosaccharomyces pombe, PomBase single-locus phenotype annotations

A cellular process phenotype observed in the vegetative growth phase of the life cycle in which regulatory lncRNA 3' end processing is abnormal.

Identifier: FYPO:0008155
Parent terms: is a abnormal RNA 3'-end processing {xref="PomBase:vw"}

Genes whose perturbation gives this phenotype (4):
- cbc1 (nuclear cap-binding complex large subunit): cbc1-1 (unknown, Not assayed or wild type, transcript expression level) PMID:32415063
- mmi1 (YTH family RNA-binding protein Mmi1): mmi1delta (deletion, transcript expression level) PMID:32415063
- rrp6 (exosome 3'-5' exoribonuclease subunit Rrp6): rrp6delta (deletion, transcript expression level) PMID:32415063
- red1 (protein Red1): red1delta (deletion, transcript expression level) PMID:32415063
